Organism: Rattus norvegicus
Source: miEAA, GO Annotations indirect mature

microRNAs (1):
rno-miR-195-5p

microRNA set: growth cone lamellipodium (GO:1990761)
